Organism: Homo sapiens
Source: Enrichr library DepMap WG CRISPR Screens Broad CellLines 2019
Set type: genes whose CRISPR knockout reduces the fitness of a cancer cell line
Resource: https://depmap.org/

Genes (334):
AAAS, ABHD17A, ACSF2, ACSL3, ACTG1, ADAMTS7, ADNP, AGAP2, AGBL4, AKR7A3, ANKRD11, APC, ARHGAP11B, ARL8B, ARMC5, ARPC2, ATF7IP, ATMIN, ATP5MG, B3GNT4, BCCIP, BHLHA15, BIRC6, BRD8, BRIP1,
BRPF1, C10orf95, C12orf56, C15orf40, C16orf86, C19orf25, C3orf38, CAMKK2, CAMLG, CAND1, CARD10, CARD11, CASTOR3P, CBLN1, CCDC144A, CCDC144NL, CCND3, CD2BP2, CDC25B, CDCA3, CDH15, CDK5RAP3, CEP55, CEP68, CEPT1,
CERCAM, CHAD, CHD1, CHTF18, CIAO2A, CIMIP2A, CLEC4D, CLK2, CNEP1R1, COQ5, COX19, COXFA4, CRAMP1, CSH2, CTC1, CTDNEP1, CTDSPL2, CTU1, CYB5R4, DAXX, DDN, DDX19B, DET1, DEXI, DIDO1,
DIRAS3, DIS3L, DNAJB6, DNAJC22, DNM1, DNMT1, DOCK7, DPY30, DRG2, DTX2, DUSP11, DYNC1LI2, EAF1, EEF1E1, EIF3J, EIF4EBP1, ELMO2, EP300, EPC1, EPC2, EXOC2, EXOC6B, EXTL1, FAHD2A, FAM120A2P,
FAM220A, FBXO28, FCGR1BP, FGFR1OP2, FGG, FMO1, FOSL1, FOXC2, FOXL2, FTCD, GABARAP, GATA3, GATAD2A, GGT1, GID4, GLI1, GLRX3, GNG13, GOLGA6B, GOLGA6D, GOLGA6L6, GOLGA8M, GPHRA, GPT, GTF2IRD2,
H2BC3, H3-3B, HAPLN2, HAUS2, HDAC7, HERC2, HES7, HMBS, HNRNPA0, HNRNPCL1, HNRNPUL2, HOXD11, HRK, HS6ST1, HSPA8, ICMT, IGSF3, IL12RB2, ILK, INTS12, IQCC, IRX3, ITGAV, ITGB5, JUN,
KCNK4, KCTD10, KDSR, KHDC4, KIF18B, KIF2C, KIFBP, KLHL42, KLHL7, KPNA6, KRAS, KRT18, KRT31, KRTAP10-11, KRTAP10-9, KRTAP15-1, LAMTOR1, LARP4, LCMT1, LEMD3, LIMS1, LIN54, LINC02875, LIPM, LMNA,
LRWD1, LYZL4, MAD2L1BP, MAP2K7, MARCHF9, MATK, MCEE, MCRS1, MEMO1, MEX3A, MGA, MGAT1, MINDY1, MMAB, MRM2, MRPL51, MTRNR2L1, MXRA7, MYCBP, MYG1, MZF1, NAGLU, NCOA4, NDUFA9, NEK6,
NIPBL, NMNAT1, NRBF2, NSD1, NSUN4, NXT1, OR10C1, OR1E2, OR3A3, OTX1, OVOL2, PAGR1, PAICS, PCDHGC3, PCIF1, PCNP, PDGFRA, PDGFRB, PEF1, PFAS, PHC1, PI4KB, PIGB, PIGH, PODXL,
POLR1G, POTEI, PPHLN1, PPM1G, PPME1, PRAMEF17, PRAMEF5, PSMD9, PTMA, PTTG1, PXN, QRICH1, RAB10, RAB35, RAD1, RANBP3, RBFOX2, RBM15, RBM34, RBSN, REEP1, RHEB, RHOA, RIF1, RNF181,
RPIA, RPL26L1, RPP25L, RSAD1, RSPH10B2, SACK1C, SEPHS1, SERF2, SET, SFR1, SH3BGRL3, SH3PXD2A, SLC25A19, SLC25A37, SLC2A1, SLC35B2, SLC3A2, SLC4A5, SLX9, SMG8, SNAI2, SNRPA, SNRPB2, SOS1, SOX15,
SOX9, SP3, SPDYE1, SPG21, SPNS1, SRD5A3, ST13, STK40, STN1, STRA13, SUDS3, SYT15, TAF1A, TAF4, TAPT1, TBL1XR1, TBP, TEAD3, TEAD4, TIPRL, TM2D3, TMEM121B, TMEM127, TMEM240, TMEM82,
TREML2, TRIM49C, TSC22D2, TSSK3, TTF1, TUBD1, TULP1, TVP23C, UBE2C, UBE2K, UBE2Q2P16, UBE2S, UBE2Z, UBIAD1, UCN, UMPS, UPF3A, USE1, USP1, USP17L5, VCL, VPS16, VPS39, VPS45, WHAMM,
WWTR1, YME1L1, ZBTB7A, ZFP36L1, ZNF100, ZNF335, ZNF33B, ZNF511, ZNF593

Gene set: CAS-1
